# androgen binding

Organism: Mus musculus
Source: Gene Ontology annotations
Aspect: molecular function
Evidence codes: IBA biological aspect of ancestor; IEA electronic annotation; ISO sequence orthology; ISS sequence or structural similarity

Binding to an androgen, a male sex hormone.

Genes annotated directly (4):
- Ar (androgen receptor): enables, ISS; ISO; IEA
- Shbg (sex hormone binding globulin): enables, IBA
- Slc39a9 (solute carrier family 39 (zinc transporter), member 9): enables, ISS; ISO; IEA
- Tspo (translocator protein): enables, ISO; IEA

Identifier: GO:0005497
Parent terms: is a hormone binding
